# asthenozoospermia

Organism: Rattus norvegicus
Source: Rat Genome Database, Mammalian Phenotype annotations

loss or reduction of the mobility of the spermatozoa, frequently associated with infertility

Genes whose perturbation gives this phenotype (1):
- Scnn1a (sodium channel epithelial 1 subunit alpha): PMID:18298571

Identifier: MP:0002675
Synonyms: asthenospermia; impaired sperm motility
Parent terms: is a abnormal sperm motility
